intracerebral hemorrhage
Mus musculus, Mouse Genome Informatics, Mammalian Phenotype annotations of single-gene genotypes

bleeding within the cerebrum

Identifier: MP:0001916
Synonyms: cerebral haemorrhage; cerebral hemorrhage; intracerebral bleeding; intracerebral haemorrhage
Parent terms: is a intracranial hemorrhage
Child terms with annotated genes: intraventricular hemorrhage (19)

Genes whose perturbation gives this phenotype (25):
- App (amyloid beta precursor protein): App<tm1Dbo>/App<tm1Dbo> PMID:28499154; App<tm1.1Wevn>/App<tm1.1Wevn> PMID:28499154
- Psen1 (presenilin 1): Psen1<tm1Bdes>/Psen1<tm1Bdes> PMID:10421573; Psen1<tm1Hko>/Psen1<tm1Hko> PMID:12834865
- Col4a1 (collagen, type IV, alpha 1): Col4a1<deltaex40>/Col4a1<+> PMID:15905400
- Rhbdf1 (rhomboid 5 homolog 1): Rhbdf1<tm1.1Mfm>/Rhbdf1<tm1.1Mfm> PMID:23969955
- Plat (plasminogen activator, tissue): Plat<tm1Mlg>/Plat<tm1Mlg> PMID:14630814
- Itgav (integrin alpha V): Itgav<tm1Hyn>/Itgav<tm1Hyn> PMID:9827803; Itgav<tm1Hyn>/Itgav<tm1Hyn> PMID:12370313; Itgav<tm2.1Hyn>/Itgav<tm2.1Hyn> PMID:15576410
- Ssr2 (signal sequence receptor, beta): Ssr2<tm1b(EUCOMM)Wtsi>/Ssr2<tm1b(EUCOMM)Wtsi>
- Mapk7 (mitogen-activated protein kinase 7): Mapk7<tm1Jsca>/Mapk7<tm1Jsca> PMID:14675480
- Hsf2 (heat shock factor 2): Hsf2<tm1Miv>/Hsf2<tm1Miv> PMID:12748967
- Cycs (cytochrome c, somatic): Cycs<tm1Mak>/Cycs<tm1Mak> PMID:15907471
- Msi1 (musashi RNA-binding protein 1): Msi1<tm1Okn>/Msi1<tm1Okn> PMID:12407178
- F3 (coagulation factor III, tissue factor): F3<tm1Gjb>/F3<tm1Gjb> PMID:9192667
- Fbln1 (fibulin 1): Fbln1<Gt(XST011)Byg>/Fbln1<Gt(XST011)Byg> PMID:18538758
- Casp9 (caspase 9): Casp9<tm1Mak>/Casp9<tm1Mak> PMID:9708736
- Usp18 (ubiquitin specific peptidase 18): Usp18<tm1Dez>/Usp18<tm1Dez> PMID:12208842
- Ybx1 (Y box protein 1): Ybx1<tm1Ley>/Ybx1<tm1Ley> PMID:15899865
- Cog6 (component of oligomeric golgi complex 6): Cog6<tm1a(EUCOMM)Wtsi>/Cog6<tm1a(EUCOMM)Wtsi>
- Cfh (complement component factor h): Cfh<tm1.1Song>/Cfh<tm1.1Song> PMID:28057640
- Morc2a (microrchidia 2A): Morc2a<em1(IMPC)Wtsi>/Morc2a<em1(IMPC)Wtsi>
- Syk (spleen tyrosine kinase): Syk<tm1Paw>/Syk<tm1Paw> PMID:20230750
- Commd9 (COMM domain containing 9): Commd9<Gt(AQ0362)Wtsi>/Commd9<Gt(AQ0362)Wtsi> PMID:26553930
- E2f5 (E2F transcription factor 5): E2f5<tm1Dli>/E2f5<tm1Dli> PMID:9553039
- Vkorc1 (vitamin K epoxide reductase complex, subunit 1): Vkorc1<tm1.1Jobg>/Vkorc1<tm1.1Jobg> PMID:19492146
- Apaf1 (apoptotic peptidase activating factor 1): Apaf1<fog>/Apaf1<fog> PMID:9216040
- Itgb8 (integrin beta 8): Itgb8<tm1Lfr>/Itgb8<tm1Lfr> PMID:12050137

Further genes annotated to more specific terms (17):
- Adgra2 (adhesion G protein-coupled receptor A2)
- Anxa7 (annexin A7)
- Birc6 (baculoviral IAP repeat-containing 6)
- Braf (B-Raf proto-oncogene, serine/threonine kinase)
- Cbfb (core binding factor beta)
- Cfap54 (cilia and flagella associated protein 54)
- Fli1 (Fli1 proto-oncogene, ETS transcription factor)
- Jam3 (junction adhesion molecule 3)
- Kif27 (kinesin family member 27)
- Llgl1 (LLGL1 scribble cell polarity complex component)
- Nme5 (NME/NM23 family member 5)
- Rala (Ras like proto-oncogene A)
- Runx1 (runt related transcription factor 1)
- Trp53bp2 (transformation related protein 53 binding protein 2)
- Trp73 (transformation related protein 73)
- Ube4b (ubiquitination factor E4B)
- Ulk4 (unc-51-like kinase 4)
